Gene list: Mannosyltransferase complex
Species: Homo sapiens
Database: Enrichr library Jensen COMPARTMENTS
Set type: proteins located in a subcellular compartment
Resource: http://compartments.jensenlab.org/

Genes (93):
ACE2, ALG1, ALG12, ALG3, ALG6, ALG8, ARV1, B4GALT1, BNIP1, CCL16, CLDN11, CLEC7A, COG3, CSF2, CYTH1, DAG1, DPAGT1, DPM1, DPM2, DPM3, DPY19L3, EMILIN1, ERGIC2, ERGIC3, FA2H,
FIG4, FKRP, FKTN, FXYD1, GALE, GAS1, GCNT1, GCNT2, GCNT4, GIPC1, GMPPB, GOLPH3, GPS1, KDELR1, KLHL41, LAMB2, LCMT1, LEMD3, MAN1B1, MGAM, MGAT4C, MNS1, MPDU1, MT4, MYCBP2,
NBEAL2, NOTO, ONECUT3, PIGA, PIGB, PIGC, PIGH, PIGM, PIGN, PIGP, PIGQ, PIGT, PIGV, PIGZ, PIM1, PIM2, PNRC1, POMGNT1, POMT1, POMT2, PRB1, PREB, PRR16, PSMD4, PTGDS,
RSPO1, SACM1L, SAMTOR, SCFD1, SEC13, SEC63, SERTAD3, SRD5A3, ST6GAL1, STX5, SYVN1, TBX22, TP63, TPM2, TRIM13, UBE2V2, USO1, USP5
